Organism: Homo sapiens
Source: Harmonizome dataset DisGeNET Gene-Disease Associations
Set type: disease
Association: gene-disease associations curated from genetic association studies
Measurement: genetic association by data aggregation from genome-wide association and other genetic association studies

Genes (17):
NEK9, B4GALT7, LBR, COL2A1, DYNC2I2, ALG9, IFT80, WDR35, SLC26A2, ACVR1, PTH1R, CEP43, FGFR3, TRIP11, DYNC2H1, CHTOP, DYNC2I1

Gene set: Lethal Skeletal Dysplasia
Link: https://www.disgenet.org/browser/0/1/0/C4021626
